Ino80 (INO80 complex subunit)
Mus musculus, TransmiR v3, ChIP-seq

Level 1: binding at a predicted promoter (137):
- mmu-mir-8114
- mmu-mir-6236
- mmu-mir-5615-1
- mmu-mir-196b
- mmu-mir-5627
- mmu-mir-380
- mmu-mir-181b-2
- mmu-mir-701
- mmu-mir-1946b
- mmu-mir-20a
- mmu-mir-6981
- mmu-mir-1197
- mmu-mir-133a-2
- mmu-mir-12201
- mmu-mir-12179
- mmu-mir-1199
- mmu-mir-12206
- mmu-mir-5100
- mmu-mir-12185
- mmu-mir-1191b
- mmu-mir-6917
- mmu-mir-8091
- mmu-mir-486a
- mmu-mir-7239
- mmu-mir-379
- mmu-mir-1895
- mmu-mir-762
- mmu-mir-6966
- mmu-mir-3080
- mmu-mir-690
- mmu-mir-758
- mmu-mir-5119
- mmu-mir-7011
- mmu-mir-6347
- mmu-mir-1970c
- mmu-mir-5136
- mmu-mir-8110
- mmu-mir-497b
- mmu-mir-12181
- mmu-mir-6987
- mmu-mir-12192
- mmu-mir-1231
- mmu-mir-7213
- mmu-mir-692-2
- mmu-mir-6906
- mmu-mir-483
- mmu-mir-3971
- mmu-mir-7235
- mmu-mir-3471-1
- mmu-mir-5126
- mmu-mir-5129
- mmu-mir-9b-3
- mmu-mir-6339
- mmu-mir-1894
- mmu-mir-691
- mmu-mir-12203
- mmu-mir-181a-2
- mmu-mir-124-2
- mmu-mir-1903
- mmu-mir-8105
- mmu-mir-126a
- mmu-mir-1271
- mmu-mir-411
- mmu-mir-342
- mmu-mir-3086
- mmu-mir-7688
- mmu-mir-718
- mmu-mir-12202
- mmu-mir-21c
- mmu-mir-7040
- mmu-mir-8109
- mmu-mir-1a-1
- mmu-mir-18a
- mmu-mir-5104b
- mmu-mir-6402
- mmu-mir-135a-2
- mmu-mir-9-2
- mmu-mir-6980
- mmu-mir-12186
- mmu-mir-7048
- mmu-mir-3065
- mmu-mir-128-2
- mmu-mir-92a-1
- mmu-mir-3078
- mmu-mir-219a-1
- mmu-mir-17
- mmu-mir-12191
- mmu-mir-132
- mmu-mir-1901
- mmu-mir-12180
- mmu-mir-6995
- mmu-mir-299a
- mmu-mir-323
- mmu-mir-804
- mmu-mir-12200
- mmu-mir-1956
- mmu-mir-3473c
- mmu-mir-6369
- mmu-mir-212
- mmu-mir-12188
- mmu-mir-19a
- mmu-mir-101c
- mmu-mir-9b-2
- mmu-mir-6929
- mmu-mir-10a
- mmu-mir-8120
- mmu-mir-3083b
- mmu-mir-8111
- mmu-mir-3057
- mmu-mir-1945
- mmu-mir-688
- mmu-mir-7240
- mmu-mir-138-2
- mmu-mir-203b
- mmu-mir-124-1
- mmu-mir-9768
- mmu-mir-1900
- mmu-mir-7088
- mmu-mir-12193
- mmu-mir-6899
- mmu-mir-107
- mmu-mir-5620
- mmu-mir-12194
- mmu-mir-5099
- mmu-mir-329
- mmu-mir-7023
- mmu-mir-9718
- mmu-mir-935
- mmu-mir-3083
- mmu-mir-383
- mmu-mir-12197
- mmu-mir-3105
- mmu-mir-6420
- mmu-mir-7012
- mmu-mir-5135
- mmu-mir-1932
- mmu-mir-19b-1

Level 2: binding at a promoter supported by high-throughput data (458):
mmu-let-7a-1, mmu-let-7b, mmu-let-7c-2, mmu-let-7d, mmu-let-7e, mmu-let-7f-1, mmu-let-7g, mmu-let-7i, mmu-mir-101a, mmu-mir-101b, mmu-mir-103-1, mmu-mir-103-2, mmu-mir-10b, mmu-mir-1190, mmu-mir-1192, mmu-mir-1224, mmu-mir-124-3, mmu-mir-1247, mmu-mir-1249, mmu-mir-125a, mmu-mir-128-1, mmu-mir-129-1, mmu-mir-1291, mmu-mir-1306, mmu-mir-135b,
mmu-mir-139, mmu-mir-140, mmu-mir-148a, mmu-mir-148b, mmu-mir-149, mmu-mir-151, mmu-mir-152, mmu-mir-153, mmu-mir-155, mmu-mir-15a, mmu-mir-15b, mmu-mir-16-1, mmu-mir-16-2, mmu-mir-1668, mmu-mir-181c, mmu-mir-181d, mmu-mir-182, mmu-mir-183, mmu-mir-1843a, mmu-mir-1843b, mmu-mir-185, mmu-mir-186, mmu-mir-188, mmu-mir-1892, mmu-mir-1893,
mmu-mir-1898, mmu-mir-1902, mmu-mir-1907, mmu-mir-1927, mmu-mir-1929, mmu-mir-1930, mmu-mir-1931, mmu-mir-1933, mmu-mir-1934, mmu-mir-1936, mmu-mir-1938, mmu-mir-193a, mmu-mir-193b, mmu-mir-1942, mmu-mir-1943, mmu-mir-1947, mmu-mir-1948, mmu-mir-1950, mmu-mir-1955, mmu-mir-1957a, mmu-mir-1962, mmu-mir-1966, mmu-mir-1967, mmu-mir-1968, mmu-mir-1981,
mmu-mir-1982, mmu-mir-1b, mmu-mir-203, mmu-mir-207, mmu-mir-210, mmu-mir-2137, mmu-mir-218-1, mmu-mir-218-2, mmu-mir-219a-2, mmu-mir-219c, mmu-mir-21b, mmu-mir-23a, mmu-mir-23b, mmu-mir-24-1, mmu-mir-24-2, mmu-mir-26a-1, mmu-mir-26a-2, mmu-mir-26b, mmu-mir-27a, mmu-mir-27b, mmu-mir-2861, mmu-mir-28a, mmu-mir-29b-2, mmu-mir-29c, mmu-mir-301a,
mmu-mir-3058, mmu-mir-3060, mmu-mir-3061, mmu-mir-3063, mmu-mir-3064, mmu-mir-3067, mmu-mir-3068, mmu-mir-3069, mmu-mir-3075, mmu-mir-3076, mmu-mir-3077, mmu-mir-3081, mmu-mir-3082, mmu-mir-3084-2, mmu-mir-3087, mmu-mir-3091, mmu-mir-3092, mmu-mir-3094, mmu-mir-3095, mmu-mir-3097, mmu-mir-30a, mmu-mir-30c-1, mmu-mir-30c-2, mmu-mir-30d, mmu-mir-30e,
mmu-mir-31, mmu-mir-3101, mmu-mir-3102, mmu-mir-3103, mmu-mir-3104, mmu-mir-3106, mmu-mir-3108, mmu-mir-3109, mmu-mir-3112, mmu-mir-32, mmu-mir-320, mmu-mir-322, mmu-mir-324, mmu-mir-326, mmu-mir-33, mmu-mir-330, mmu-mir-331, mmu-mir-335, mmu-mir-338, mmu-mir-339, mmu-mir-340, mmu-mir-343, mmu-mir-345, mmu-mir-346, mmu-mir-3473a,
mmu-mir-3473e, mmu-mir-3473f, mmu-mir-3474, mmu-mir-34b, mmu-mir-34c, mmu-mir-350, mmu-mir-351, mmu-mir-3535, mmu-mir-3547, mmu-mir-3569, mmu-mir-3572, mmu-mir-3618, mmu-mir-362, mmu-mir-365-1, mmu-mir-375, mmu-mir-378a, mmu-mir-3960, mmu-mir-449a, mmu-mir-449b, mmu-mir-449c, mmu-mir-450a-1, mmu-mir-450a-2, mmu-mir-450b, mmu-mir-455, mmu-mir-466q,
mmu-mir-486b, mmu-mir-491, mmu-mir-500, mmu-mir-501, mmu-mir-503, mmu-mir-504, mmu-mir-5046, mmu-mir-505, mmu-mir-5098, mmu-mir-5101, mmu-mir-5106, mmu-mir-5113, mmu-mir-5121, mmu-mir-5123, mmu-mir-5125, mmu-mir-5128, mmu-mir-5130, mmu-mir-5131, mmu-mir-5132, mmu-mir-5133, mmu-mir-5134, mmu-mir-532, mmu-mir-542, mmu-mir-546, mmu-mir-551b,
mmu-mir-5616, mmu-mir-5617, mmu-mir-5618, mmu-mir-5619, mmu-mir-5621, mmu-mir-5623, mmu-mir-5624, mmu-mir-5709, mmu-mir-5710, mmu-mir-574, mmu-mir-592, mmu-mir-598, mmu-mir-6241, mmu-mir-6335, mmu-mir-6345, mmu-mir-6353, mmu-mir-6371, mmu-mir-6374, mmu-mir-6384, mmu-mir-6387, mmu-mir-6391, mmu-mir-6394, mmu-mir-6399, mmu-mir-6400, mmu-mir-6403,
mmu-mir-6405, mmu-mir-6407, mmu-mir-6418, mmu-mir-652, mmu-mir-6538, mmu-mir-6539, mmu-mir-6541, mmu-mir-664, mmu-mir-671, mmu-mir-672, mmu-mir-6769b, mmu-mir-681, mmu-mir-686, mmu-mir-687, mmu-mir-6896, mmu-mir-6897, mmu-mir-6898, mmu-mir-6900, mmu-mir-6901, mmu-mir-6902, mmu-mir-6904, mmu-mir-6907, mmu-mir-6908, mmu-mir-6909, mmu-mir-6910,
mmu-mir-6911, mmu-mir-6914, mmu-mir-6915, mmu-mir-6916, mmu-mir-6919, mmu-mir-692-1, mmu-mir-6920, mmu-mir-6921, mmu-mir-6922, mmu-mir-6925, mmu-mir-6926, mmu-mir-6927, mmu-mir-6928, mmu-mir-693, mmu-mir-6930, mmu-mir-6931, mmu-mir-6932, mmu-mir-6933, mmu-mir-6934, mmu-mir-6935, mmu-mir-6936, mmu-mir-6937, mmu-mir-6938, mmu-mir-6939, mmu-mir-694,
mmu-mir-6940, mmu-mir-6941, mmu-mir-6943, mmu-mir-6944, mmu-mir-6945, mmu-mir-6948, mmu-mir-6951, mmu-mir-6952, mmu-mir-6953, mmu-mir-6954, mmu-mir-6955, mmu-mir-6956, mmu-mir-6958, mmu-mir-6959, mmu-mir-6962, mmu-mir-6963, mmu-mir-6964, mmu-mir-6965, mmu-mir-6967-1, mmu-mir-6967-2, mmu-mir-6968, mmu-mir-6970, mmu-mir-6971, mmu-mir-6973b, mmu-mir-6975,
mmu-mir-6976, mmu-mir-6977, mmu-mir-6979, mmu-mir-6986, mmu-mir-6988, mmu-mir-6989, mmu-mir-6990, mmu-mir-6991, mmu-mir-6993, mmu-mir-6994, mmu-mir-6996, mmu-mir-6997, mmu-mir-6998, mmu-mir-6999, mmu-mir-700, mmu-mir-7000, mmu-mir-7003, mmu-mir-7004, mmu-mir-7005, mmu-mir-7006, mmu-mir-7008, mmu-mir-7013, mmu-mir-7015, mmu-mir-7016, mmu-mir-7017,
mmu-mir-7018, mmu-mir-7019, mmu-mir-702, mmu-mir-7021, mmu-mir-7022, mmu-mir-7024, mmu-mir-7026, mmu-mir-7027, mmu-mir-7028, mmu-mir-7029, mmu-mir-7030, mmu-mir-7031, mmu-mir-7032, mmu-mir-7033, mmu-mir-7034, mmu-mir-7036a, mmu-mir-7036b, mmu-mir-7037, mmu-mir-7038, mmu-mir-7039, mmu-mir-704, mmu-mir-7041, mmu-mir-7042, mmu-mir-7044, mmu-mir-7045,
mmu-mir-7047, mmu-mir-7049, mmu-mir-705, mmu-mir-7053, mmu-mir-7054, mmu-mir-7055, mmu-mir-7056, mmu-mir-7057, mmu-mir-706, mmu-mir-7060, mmu-mir-7061, mmu-mir-7063, mmu-mir-7065, mmu-mir-7067, mmu-mir-7068, mmu-mir-7069, mmu-mir-707, mmu-mir-7071, mmu-mir-7073, mmu-mir-7074, mmu-mir-7075, mmu-mir-7077, mmu-mir-7078, mmu-mir-7079, mmu-mir-708,
mmu-mir-7080, mmu-mir-7081, mmu-mir-7082, mmu-mir-7083, mmu-mir-7084, mmu-mir-7087, mmu-mir-7089, mmu-mir-709, mmu-mir-7090, mmu-mir-7092, mmu-mir-7115, mmu-mir-7117, mmu-mir-7118, mmu-mir-717, mmu-mir-719, mmu-mir-721, mmu-mir-7212, mmu-mir-7219, mmu-mir-7224, mmu-mir-7225, mmu-mir-7226, mmu-mir-7227, mmu-mir-7231, mmu-mir-7236, mmu-mir-7237,
mmu-mir-7238, mmu-mir-7243, mmu-mir-744, mmu-mir-7578, mmu-mir-760, mmu-mir-761, mmu-mir-763, mmu-mir-7647, mmu-mir-7648, mmu-mir-7650, mmu-mir-7651, mmu-mir-7652, mmu-mir-7653, mmu-mir-7654, mmu-mir-7655, mmu-mir-7657, mmu-mir-7658, mmu-mir-7659, mmu-mir-7660, mmu-mir-7662, mmu-mir-7663, mmu-mir-7664, mmu-mir-7666, mmu-mir-7667, mmu-mir-7668,
mmu-mir-7669, mmu-mir-7670, mmu-mir-7672, mmu-mir-7673, mmu-mir-7674, mmu-mir-7675, mmu-mir-7677, mmu-mir-7682, mmu-mir-7687, mmu-mir-7a-1, mmu-mir-8092, mmu-mir-8093, mmu-mir-8094, mmu-mir-8095, mmu-mir-8097, mmu-mir-8098, mmu-mir-8100, mmu-mir-8101, mmu-mir-8102, mmu-mir-8104, mmu-mir-8106, mmu-mir-8107, mmu-mir-8108, mmu-mir-8112, mmu-mir-8116,
mmu-mir-8118, mmu-mir-873a, mmu-mir-876, mmu-mir-877, mmu-mir-879, mmu-mir-9-3, mmu-mir-96, mmu-mir-99b
